FOXI1 (forkhead box I1)
Homo sapiens, ChEA3, GTEx co-expression library

Content: the 300 genes whose expression follows the factor's most closely across GTEx samples

Co-expressed genes (300):
TMEM213, ATP6V0D2, ATP6V0A4, CLCNKB, TMEM52B, CDH16, ATP6V1B1, ATP6V1G3, AQP6, NPHS2, SLC4A9, BSND, SLC12A3, KCNJ1, DMRT2, PAX2, PTH1R, SLC22A11, SLC22A8, TMEM174, LINC01788, SLC22A2, FXYD2, SLC22A6, PDZK1IP1,
TMEM72, MCCD1, SMIM32, EMX1, CLDN16, LINC02274, LINC01320, NAT8, PDZK1, CLTRN, SLC5A2, SLC17A3, LINC01874, CYS1, SLC13A3, SLC34A1, BBOX1, CRYAA, LY6L, CA12, CLEC18C, MIOX, REN, SLC5A10, SLC17A1,
SLC22A12, NPHS1, RBP5, CCDC198, AQP2, CLDN8, SLC5A12, CTSL3P, PSKH2, BKGD, LINC00871, LINC01020, KAAG1, FAM3D-AS1, PODXL, RHBG, LINC01671, TMEM101, LINC02294, FXYD4, KL, CUBN, DEFB1, LINC02275, TMEM246-AS1,
FMO1, CALB1, TRPC7-AS2, CLEC18B, LINC00845, HSD11B2, TRPV5, TMEM207, ZDHHC6, TINAG, SLC6A13, GATA3-AS1, TRPV4, DCDC2, SLC34A3, CYP27B1, UMOD, LINC01762, DUSP9, PTPRO, RNF212B, TFCP2L1, WFDC2, OGDHL, LMX1B,
PRODH2, AGMAT, SPP1, OXGR1, CHRM3-AS1, SLC47A2, SLC22A13, HOXD8, DDC, CLNK, DOCK8-AS1, KCNK5, PKHD1, LINC00839, SLC16A4, PTH2R, ACY1, CLCN5, SFRP1, LRP2, NYX, C11orf52, UGT2B7, AK4, KIF12,
SCNN1G, SLC7A13, IL17RB, HAVCR1, SLC6A18, KCP, AGXT2, ACY3, CGNL1, PAQR5, ATP6V1C2, EGOT, RNF183, LHFPL3-AS2, NAT8B, LINC01928, ALS2CL, CLDN2, LYG1, KLHDC7A, PEPD, IRX1, INSRR, FOXI2, MMP7,
CNDP2, DHDH, SLC16A5, CLCNKA, COL18A1-AS1, RBBP8, LINC02212, SLC3A1, LHFPL3-AS1, TMEM139, SLC13A1, ROCR, AGRN, LINC00410, ASS1, ADAMTS9-AS1, SLC2A9, TFAP2B, LINC01152, SVOPL, WDR72, LINC01593, SUCLG1, RNF152, LINC00671,
ELF5, OCIAD2, GDF15, LINC01159, SFXN2, ARHGAP8, WNT8B, IRX2, TRIM6, CRYL1, SCNN1A, LINC00645, CYP24A1, KIAA1191, SMIM34, DEFB127, GLYAT, LRATD2, ADGRG1, ACMSD, SPINT1-AS1, KCNN4, GGT1, ITPRID1, FCAMR,
ALDOB, GGACT, ALDH4A1, SLC23A3, MELTF, SCIN, GRB7, BPHL, FBN3, LINC01739, TCL6, LINC00626, HOXA9, FOLR1, DUSP23, WWC1, TMEM252, PRKAB1, VAV3, PLA2R1, GABRP, STAC2, BCAM, BHMT, PTGER1,
LHFPL7, ERBB2, RHPN2, SLC22A24, VAMP8, APCDD1L-DT, WNK4, MSRA, LINC01503, CCDC148, OTX1, LINC01594, GALNT14, BICDL1, ECHS1, HOXB6, UGT3A1, UPP2, RASSF7, GLYATL1, CRYZ, LINC02121, CHDH, PIM3, TSPAN33,
UNC5CL, PARD6B, ITGB6, RAB11FIP3, MUC20, LARGE2, SMIM24, GPRC6A, ACSF2, SLC12A1, SCGB1D2, CCL28, FAHD1, ADGRF1, PROM1, TOM1L1, ACSM2B, ACVR1B, BDH2, ARMC7, VTCN1, IRX3, EEF1G, CDH6, LINC01014,
SIM1, SLC12A2, TFAP2C, SDC4, LAMTOR5, HELT, PFKL, PAK4, CTDSPL, LINC02303, TFAP2A, STRA8, TOX3, CA6, CLDN10-AS1, TNFSF15, OVCH2, CLEC18A, TOP6BL, DCD, HOGA1, ACSM2A, CMBL, MFSD12, ATP13A5
